GTP biosynthetic process
Danio rerio, Gene Ontology annotations

The chemical reactions and pathways resulting in the formation of GTP, guanosine triphosphate.

Identifier: GO:0006183
Synonyms: GTP anabolism; GTP biosynthesis; GTP formation; GTP synthesis
Parent terms: is a nucleoside triphosphate biosynthetic process; is a purine ribonucleotide biosynthetic process; is a purine ribonucleoside triphosphate biosynthetic process; is a GTP metabolic process
Aspect: biological process
Evidence codes: IBA biological aspect of ancestor; IEA electronic annotation; IMP mutant phenotype; ISS sequence or structural similarity

Genes annotated directly (4):
- impdh2 (inosine monophosphate dehydrogenase 2): involved in, ISS; IBA
- impdh1a (inosine monophosphate dehydrogenase 1a): involved in, IBA
- nme2b.1 (NME/NM23 nucleoside diphosphate kinase 2b, tandem duplicate 1): acts upstream of or within, IMP PMID:19805292 | involved in, IEA
- impdh1b (inosine monophosphate dehydrogenase 1b): involved in, IBA

Genes annotated directly: involved in, IEA (7):
- nme9 (NME/NM23 family member 9)
- nme2a (NME/NM23 nucleoside diphosphate kinase 2a)
- nme3 (NME/NM23 nucleoside diphosphate kinase 3)
- nme6 (NME/NM23 nucleoside diphosphate kinase 6)
- nme5 (NME/NM23 family member 5)
- nme4 (NME/NM23 nucleoside diphosphate kinase 4)
- nme7 (NME/NM23 family member 7)
